Lung_Peng05_12genes
Homo sapiens, GeneSigDB

Table 3. Significantly different chromosomal alterations in SCLC and LCNEC *Chromosomal alterations significantly observed in SCLC. †† Between all cases of SCLC and LCNEC  according to Fisher's exact test. ‡‡ Between stage I cases of SCLC and LCNEC  according to Fisher's exact test.

Tissue: Lung
Study organism: Human
Platform: Custom cDNA Array
Source paper: PMID 16232197, Table31

Genes (5):
- ABCE1 (ATP binding cassette subfamily E member 1)
- EIF4E (eukaryotic translation initiation factor 4E)
- FGF5 (fibroblast growth factor 5)
- HIBCH (3-hydroxyisobutyryl-CoA hydrolase)
- PMS1 (PMS1 homolog 1, mismatch repair system component)
